haptoglobin-hemoglobin complex
Sus scrofa, Gene Ontology annotations

A protein complex formed by the stable binding of a haptoglobin to hemoglobin.

Identifier: GO:0031838
Parent terms: is a protein-containing complex
Aspect: cellular component
Evidence codes: IBA biological aspect of ancestor

Genes annotated directly: part of, IBA (11):
- LOC110259958 (hemoglobin subunit alpha)
- HBZ (hemoglobin subunit zeta)
- F1RII5
- HBQ1 (hemoglobin subunit theta 1)
- HBM (hemoglobin subunit mu)
- HBE1 (hemoglobin subunit epsilon 1)
- P04246
- HBB (hemoglobin, beta)
- P02009
- A0A287BS91
- HBA
